Organism: Homo sapiens
Source: Harmonizome dataset ENCODE Transcription Factor Targets (part 2 of 4)
Set type: transcription factor
Association: target gene-transcription factor associations by binding of transcription factor near transcription start site of gene
Measurement: transcription factor DNA-binding by ChIP-seq

Genes, continued:
COX14, COX15, COX16, COX17, COX18, COX19, COX20, COX4I1, COX5A, COX5B, COX6A1, COX6B1, COX6B2, COX6C, COX7A1, COX7A2, COX7A2L, COX7B, COX7C, COX8A, COX8C, COXFA4, COXFA4L2, COXFA4L3, CP,
CPA1, CPA2, CPA4, CPAMD8, CPAP, CPD, CPE, CPEB1, CPEB2, CPEB3, CPEB4, CPED1, CPLANE1, CPLX1, CPLX2, CPLX3, CPN2, CPNE1, CPNE2, CPNE3, CPNE4, CPNE5, CPNE7, CPNE8, CPNE9,
CPOX, CPPED1, CPQ, CPS1, CPSF1, CPSF2, CPSF3, CPSF4, CPSF6, CPSF7, CPT1A, CPT1C, CPT2, CPTP, CPVL, CPXM1, CPZ, CRABP1, CRABP2, CRACR2A, CRACR2B, CRADD, CRAMP1, CRAT, CRB2,
CRB3, CRBN, CRCP, CREB1, CREB3, CREB3L1, CREB3L2, CREB3L4, CREBBP, CREBL2, CREBRF, CREBZF, CREG1, CRELD1, CRELD2, CREM, CRH, CRHBP, CRIM1, CRIP1, CRIP2, CRIP3, CRIPAK, CRIPT, CRISP1,
CRISP2, CRISPLD1, CRISPLD2, CRK, CRKL, CRLF3, CRLS1, CRNDE, CROCC, CROCCP2, CROT, CRPPA, CRTAC1, CRTAP, CRTC1, CRTC2, CRTC3, CRY1, CRY2, CRYAA, CRYAB, CRYBA2, CRYBB1, CRYBB2P1, CRYBG1,
CRYGN, CRYGS, CRYL1, CRYM, CRYZ, CRYZL1, CS, CSAD, CSAG1, CSDC2, CSDE1, CSE1L, CSF1, CSF1R, CSF2, CSF3, CSF3R, CSGALNACT1, CSGALNACT2, CSK, CSKMT, CSMD1, CSMD2, CSMD3, CSN1S2AP,
CSNK1A1, CSNK1A1P1, CSNK1D, CSNK1E, CSNK1G1, CSNK1G2, CSNK1G3, CSNK2A1, CSNK2A2, CSPG4, CSPG5, CSPP1, CSRNP1, CSRNP2, CSRNP3, CSRP1, CSRP2, CST1, CST11, CST3, CST6, CST9, CSTB, CSTF1, CSTF2,
CSTF2T, CSTF3, CSTPP1, CT55, CT62, CTAGE7P, CTBP1, CTBP1-DT, CTBP2, CTBS, CTC1, CTCF, CTCFL, CTDNEP1, CTDP1, CTDSP1, CTDSP2, CTDSPL, CTDSPL2, CTF1, CTH, CTHRC1, CTIF, CTNNA1, CTNNA2,
CTNNA3, CTNNAL1, CTNNB1, CTNNBIP1, CTNNBL1, CTNND1, CTNND2, CTNS, CTPS1, CTPS2, CTR9, CTRL, CTSA, CTSB, CTSC, CTSD, CTSF, CTSH, CTSL, CTSL3P, CTSLP8, CTSO, CTSS, CTSV, CTSW,
CTSZ, CTTN, CTTNBP2, CTTNBP2NL, CTU1, CTU2, CTXN1, CTXN2, CTXN3, CUEDC1, CUEDC2, CUL1, CUL2, CUL3, CUL4A, CUL4B, CUL5, CUL7, CUL9, CUTA, CUTC, CUX1, CUX2, CUZD1, CWC15,
CWC22, CWC25, CWC27, CWF19L1, CWF19L2, CX3CL1, CX3CR1, CXADR, CXCL11, CXCL12, CXCL14, CXCL16, CXCL2, CXCL3, CXCL5, CXCL6, CXCR2, CXCR4, CXCR5, CXCR6, CXorf38, CXorf58, CXorf65, CXXC1, CXXC1P1,
CXXC4, CXXC5, CYB561, CYB561A3, CYB561D1, CYB561D2, CYB5A, CYB5B, CYB5D1, CYB5D2, CYB5R1, CYB5R2, CYB5R3, CYB5R4, CYB5R5, CYBA, CYBC1, CYBRD1, CYC1, CYCS, CYFIP1, CYFIP2, CYGB, CYLD, CYP11B1,
CYP1A1, CYP1A2, CYP1B1, CYP1B1-AS1, CYP20A1, CYP26A1, CYP26B1, CYP26C1, CYP27A1, CYP27B1, CYP27C1, CYP2A13, CYP2E1, CYP2J2, CYP2R1, CYP2S1, CYP2U1, CYP39A1, CYP3A43, CYP3A5, CYP46A1, CYP4A11, CYP4B1, CYP4F12, CYP4F24P,
CYP4F35P, CYP4V2, CYP51A1, CYP7A1, CYP7B1, CYP8B1, CYREN, CYRIA, CYRIB, CYS1, CYSRT1, CYSTM1, CYTH1, CYTH2, CYTH3, CYTH4, CYTIP, CYTL1, CYTOR, CZIB, D2HGDH, DAAM1, DAB1, DAB2, DACH1,
DACH2, DACT1, DACT2, DACT3, DAD1, DAG1, DAGLB, DALRD3, DANCR, DAND5, DAP, DAP3, DAPK1, DAPK2, DAPK3, DAPP1, DARS1, DARS2, DAZAP1, DAZAP2, DAZL, DBF4, DBF4B, DBH, DBI,
DBIL5P, DBN1, DBNDD1, DBNDD2, DBNL, DBP, DBR1, DBT, DBX1, DBX2, DCAF10, DCAF11, DCAF12, DCAF13, DCAF15, DCAF16, DCAF17, DCAF4, DCAF5, DCAF6, DCAF7, DCAF8, DCAKD, DCANP1, DCBLD1,
DCBLD2, DCC, DCDC1, DCHS1, DCHS2, DCK, DCLK1, DCLRE1A, DCLRE1B, DCLRE1C, DCN, DCP1A, DCP1B, DCP2, DCPH1, DCPS, DCTD, DCTN1, DCTN2, DCTN3, DCTN4, DCTN5, DCTN6, DCTPP1, DCUN1D1,
DCUN1D2, DCUN1D3, DCUN1D4, DCUN1D5, DCX, DCXR, DDA1, DDAH1, DDAH2, DDB1, DDB2, DDHD1, DDHD2, DDI2, DDIAS, DDIT3, DDIT4, DDIT4L, DDN, DDOST, DDR2, DDRGK1, DDX1, DDX10, DDX11,
DDX11L1, DDX11L2, DDX11L9, DDX12P, DDX17, DDX18, DDX19A, DDX19B, DDX20, DDX21, DDX23, DDX24, DDX25, DDX27, DDX28, DDX31, DDX39A, DDX39B, DDX3X, DDX41, DDX42, DDX46, DDX47, DDX49, DDX5,
DDX50, DDX51, DDX52, DDX54, DDX55, DDX56, DDX59, DDX6, DDX60, DDX60L, DEAF1, DECR1, DEDD, DEDD2, DEF6, DEF8, DEFA5, DEFB124, DEFB127, DEFB128, DEFB133, DEFB134, DEFB135, DEGS1, DEK,
DELE1, DENND10, DENND10P1, DENND11, DENND1A, DENND1B, DENND1C, DENND2A, DENND2C, DENND2D, DENND3, DENND4A, DENND4B, DENND5A, DENND5B, DENND6A, DENND6B, DENR, DEPDC1, DEPDC1B, DEPDC4, DEPDC5, DEPDC7, DEPP1, DEPTOR,
DERA, DERL1, DERL2, DERL3, DES, DESI1, DESI2, DET1, DEUP1, DEXI, DFFA, DFFB, DGAT1, DGAT2, DGAT2L6, DGCR2, DGCR5, DGCR6, DGCR6L, DGCR8, DGKA, DGKD, DGKE, DGKG, DGKH,
DGKI, DGKK, DGKQ, DGKZ, DGLUCY, DGUOK, DHCR24, DHCR7, DHDDS, DHDH, DHFR, DHFR2, DHH, DHODH, DHPS, DHRS1, DHRS11, DHRS12, DHRS13, DHRS3, DHRS4, DHRS4-AS1, DHRS4L1, DHRS7, DHRS7B,
DHRS9, DHRSX, DHTKD1, DHX15, DHX29, DHX30, DHX32, DHX33, DHX34, DHX35, DHX36, DHX37, DHX38, DHX40, DHX57, DHX58, DHX8, DHX9, DIABLO, DIAPH1, DIAPH2, DIAPH3, DICER1, DICER1-AS1, DIDO1,
DIMT1, DIP2A, DIP2B, DIP2C, DIPK1A, DIPK1B, DIPK2A, DIRAS1, DIRAS2, DIRAS3, DIS3, DIS3L, DIS3L2, DISC1, DISP1, DISP2, DIXDC1, DKC1, DKFZP434A062, DKFZP434J0226, DKK1, DKK2, DKK3, DKKL1, DLAT,
DLD, DLEC1, DLEU1, DLEU2, DLEU7, DLG1, DLG2, DLG3, DLG4, DLG5, DLGAP1, DLGAP3, DLGAP5, DLK1, DLK2, DLL1, DLL3, DLL4, DLST, DLX1, DLX2, DLX3, DLX4, DLX5, DMAC2,
DMAC2L, DMAP1, DMBX1, DMC1, DMKN, DMRT1, DMRT2, DMRTA1, DMRTA2, DMRTB1, DMRTC2, DMTF1, DMTN, DMWD, DMXL1, DMXL2, DNA2, DNAAF1, DNAAF11, DNAAF19, DNAAF2, DNAAF3, DNAAF4-CCPG1, DNAAF5, DNAAF6,
DNAAF8, DNAAF9, DNAH1, DNAH10, DNAH11, DNAH12, DNAH14, DNAH17, DNAH2, DNAH3, DNAH5, DNAH6, DNAH7, DNAH8, DNAH9, DNAI1, DNAI2, DNAI7, DNAJA1, DNAJA2, DNAJA3, DNAJA4, DNAJB1, DNAJB11, DNAJB12,
DNAJB13, DNAJB14, DNAJB2, DNAJB4, DNAJB5, DNAJB6, DNAJB9, DNAJC1, DNAJC10, DNAJC11, DNAJC12, DNAJC13, DNAJC14, DNAJC15, DNAJC16, DNAJC17, DNAJC18, DNAJC19, DNAJC2, DNAJC21, DNAJC22, DNAJC24, DNAJC25, DNAJC25-GNG10, DNAJC27,
DNAJC27-AS1, DNAJC28, DNAJC3, DNAJC30, DNAJC4, DNAJC5, DNAJC6, DNAJC7, DNAJC8, DNAJC9, DNAJC9-AS1, DNAL1, DNAL4, DNALI1, DNASE1L1, DNASE1L2, DNASE2, DND1, DNER, DNLZ, DNM1, DNM1L, DNM2, DNM3, DNMBP,
DNMT1, DNMT3A, DNMT3B, DNPEP, DNPH1, DNTTIP1, DNTTIP2, DOC2A, DOC2GP, DOCK1, DOCK11, DOCK2, DOCK3, DOCK4, DOCK5, DOCK6, DOCK7, DOCK8, DOCK8-AS1, DOCK9, DOHH, DOK1, DOK2, DOK3, DOK4,
DOK5, DOK6, DOLK, DOLPP1, DONSON, DOP1A, DOP1B, DORIP1, DOT1L, DPAGT1, DPCD, DPEP1, DPEP3, DPF1, DPF2, DPF3, DPH1, DPH2, DPH3, DPH5, DPH6, DPH7, DPM1, DPM2, DPM3,
DPP10, DPP3, DPP4, DPP6, DPP7, DPP8, DPP9, DPPA4, DPPA5, DPT, DPY19L1, DPY19L2, DPY19L2P2, DPY19L2P3, DPY19L2P4, DPY19L3, DPY19L4, DPY30, DPYD, DPYS, DPYSL2, DPYSL3, DPYSL5, DQX1, DR1,
DRAM1, DRAM2, DRAP1, DRAXIN, DRC1, DRC10, DRC12, DRC2, DRC3, DRC4, DRC7, DRC8, DRC9, DRD1, DRD2, DRD3, DRD4, DRD5, DRG1, DRG2, DROSHA, DSC2, DSC3, DSCAM, DSCAML1,
DSCC1, DSCR10, DSCR4, DSCR8, DSCR9, DSE, DSEL, DSG1, DSG2, DSG4, DSN1, DSP, DSTN, DSTYK, DTD1, DTD2, DTL, DTNA, DTNB, DTNBP1, DTWD1, DTWD2, DTX1, DTX3, DTX3L,
DTX4, DTYMK, DUOX2, DUOXA2, DUS1L, DUS2, DUS3L, DUS4L, DUSP1, DUSP10, DUSP11, DUSP12, DUSP13B, DUSP14, DUSP15, DUSP16, DUSP18, DUSP19, DUSP2, DUSP21, DUSP22, DUSP23, DUSP26, DUSP28, DUSP29,
DUSP3, DUSP4, DUSP5, DUSP5P1, DUSP6, DUSP7, DUSP9, DUT, DVL1, DVL2, DVL3, DXO, DYDC1, DYDC2, DYM, DYNC1H1, DYNC1I1, DYNC1I2, DYNC1LI1, DYNC1LI2, DYNC2H1, DYNC2LI1, DYNLL1, DYNLL2, DYNLRB1,
DYNLRB2, DYNLT1, DYNLT3, DYRK1A, DYRK1B, DYRK2, DYRK3, DYSF, DYTN, DZANK1, DZIP1, DZIP1L, DZIP3, E2F1, E2F2, E2F3, E2F4, E2F5, E2F6, E2F7, E2F8, E4F1, EAF1, EAF2, EAPP,
EARS2, EBAG9, EBF1, EBF2, EBF3, EBF4, EBI3, EBNA1BP2, EBP, EBPL, ECD, ECE1, ECE2, ECEL1, ECEL1P2, ECH1, ECHDC1, ECHDC3, ECHS1, ECI1, ECI2, ECM1, ECPAS, ECRG4, ECSIT,
ECT2L, EDA, EDA2R, EDARADD, EDC3, EDC4, EDDM3B, EDEM1, EDEM2, EDEM3, EDF1, EDIL3, EDN1, EDN2, EDNRA, EDRF1, EEA1, EED, EEF1A1, EEF1A2, EEF1AKMT1, EEF1AKMT2, EEF1AKMT3, EEF1B2, EEF1D,
EEF1E1, EEF1E1-BLOC1S5, EEF1G, EEF2, EEF2K, EEF2KMT, EEFSEC, EEIG1, EEIG2, EEPD1, EFCAB10, EFCAB11, EFCAB12, EFCAB13, EFCAB14, EFCAB6, EFCAB7, EFCC1, EFEMP1, EFEMP2, EFHB, EFHC1, EFHC2, EFHD2, EFL1,
EFNA1, EFNA3, EFNA4, EFNA5, EFNB1, EFNB2, EFNB3, EFR3A, EFR3B, EFS, EFTUD2, EGF, EGFEM1P, EGFL6, EGFL7, EGFLAM, EGLN1, EGLN2, EGLN3, EGOT, EGR1, EGR2, EGR3, EGR4, EHBP1L1,
EHD1, EHD2, EHD4, EHF, EHHADH, EHMT1, EI24, EID1, EID2, EID2B, EID3, EIF1, EIF1AD, EIF1AX, EIF1AY, EIF1B, EIF2A, EIF2AK1, EIF2AK2, EIF2AK3, EIF2AK4, EIF2B1, EIF2B2, EIF2B3, EIF2B4,
EIF2B5, EIF2D, EIF2S1, EIF2S2, EIF2S3, EIF3A, EIF3B, EIF3D, EIF3E, EIF3F, EIF3G, EIF3H, EIF3I, EIF3J, EIF3K, EIF3L, EIF3M, EIF4A1, EIF4A2, EIF4A3, EIF4B, EIF4E, EIF4E1B, EIF4E2, EIF4E3,
EIF4EBP1, EIF4EBP2, EIF4EBP3, EIF4ENIF1, EIF4G1, EIF4G2, EIF4G3, EIF4H, EIF5, EIF5A, EIF5A2, EIF5B, EIF6, ELAC1, ELAC2, ELANE, ELAPOR1, ELAPOR2, ELAVL1, ELAVL2, ELAVL3, ELF1, ELF3, ELF4, ELFN2,
ELK1, ELK3, ELK4, ELL, ELL2, ELL3, ELMO1, ELMO2, ELMO3, ELMOD1, ELMOD2, ELMOD3, ELOF1, ELOVL1, ELOVL2, ELOVL3, ELOVL4, ELOVL5, ELOVL6, ELOVL7, ELP1, ELP2, ELP3, ELP4, ELP5,
ELP6, EMB, EMC1, EMC10, EMC2, EMC3, EMC4, EMC6, EMC7, EMC8, EMC9, EMCN, EMD, EME1, EME2, EMG1, EMID1, EMILIN2, EML1, EML2, EML3, EML4, EML5, EML6, EMP2,
EMP3, EMSY, EMX1, EN1, ENAH, ENC1, ENDOD1, ENDOG, ENDOU, ENDOV, ENG, ENGASE, ENHO, ENKD1, ENKUR, ENO1, ENO1-AS1, ENO2, ENO3, ENO4, ENOPH1, ENOSF1, ENOX1, ENOX2, ENPP1,
ENPP2, ENPP4, ENPP5, ENSA, ENTHD1, ENTPD2, ENTPD3, ENTPD3-AS1, ENTPD4, ENTPD5, ENTPD6, ENTPD7, ENTPD8, ENTREP1, ENTREP2, ENTREP3, ENY2, EOGT, EOLA1, EOLA2, EOMES, EP300, EP400, EP400P1, EPAS1,
EPB41, EPB41L1, EPB41L2, EPB41L3, EPB41L4A, EPB41L4A-AS1, EPB41L4B, EPB41L5, EPB42, EPC1, EPC2, EPCAM, EPCIP, EPCIP-AS1, EPDR1, EPG5, EPHA10, EPHA2, EPHA3, EPHA4, EPHA5, EPHA6, EPHA7, EPHA8, EPHB1,
EPHB3, EPHB4, EPHB6, EPHX1, EPHX2, EPHX3, EPHX4, EPM2A, EPM2AIP1, EPN1, EPN2, EPN3, EPO, EPOP, EPOR, EPPIN, EPPIN-WFDC6, EPPK1, EPRS1, EPS15, EPS15L1, EPS8, EPS8L1, EPS8L2, EPS8L3,
EPX, ERAL1, ERAP1, ERAP2, ERBB2, ERBB3, ERBB4, ERBIN, ERC1, ERC2, ERC2-IT1, ERCC1, ERCC2, ERCC3, ERCC4, ERCC5, ERCC6, ERCC6L, ERCC6L2, ERCC6L2-AS1, ERCC8, EREG, ERF, ERG, ERG28,
ERGIC1, ERGIC2, ERGIC3, ERH, ERI1, ERI2, ERI3, ERICH1, ERICH5, ERICH6, ERICH6B, ERLEC1, ERLIN1, ERLIN2, ERMAP, ERMARD, ERMN, ERMP1, ERN1, ERO1A, ERO1B, ERP29, ERP44, ERRFI1, ERV3-1,
ERVFRD-1, ERVK13-1, ERVMER34-1, ERVV-2, ESAM, ESCO1, ESCO2, ESD, ESF1, ESPL1, ESPN, ESPNL, ESPNP, ESR1, ESR2, ESRG, ESRP1, ESRP2, ESRRA, ESRRG, ESS2, ESX1, ESYT1, ESYT2, ESYT3,
ETAA1, ETF1, ETFA, ETFB, ETFBKMT, ETFDH, ETFRF1, ETHE1, ETNK1, ETNK2, ETNPPL, ETS1, ETS2, ETV1, ETV2, ETV3, ETV4, ETV5, ETV6, ETV7, EVA1B, EVA1C, EVC, EVC2, EVI5L,
EVL, EVX1, EVX2, EWSR1, EXD1, EXD2, EXD3, EXO1, EXO5, EXOC1, EXOC2, EXOC3, EXOC3-AS1, EXOC3L1, EXOC3L4, EXOC4, EXOC5, EXOC6B, EXOC7, EXOC8, EXOG, EXOSC1, EXOSC10, EXOSC2, EXOSC3,
EXOSC4, EXOSC5, EXOSC6, EXOSC7, EXOSC8, EXOSC9, EXPH5, EXT1, EXT2, EXTL1, EXTL2, EXTL3, EYA1, EYA2, EYA3, EYA4, EZH1, EZH2, EZR, F10, F11, F11R, F13A1, F2R, F2RL1,
F2RL3, F3, F5, F7, F8, FAAH, FAAH2, FAAP100, FAAP20, FAAP24, FABP12, FABP2, FABP3, FABP5, FABP5P3, FADD, FADS1, FADS2, FADS3, FAF1, FAF2, FAH, FAHD1, FAHD2A, FAHD2B,
FAIM, FAIM2, FAM110A, FAM110B, FAM110C, FAM110D, FAM111A, FAM111B, FAM114A1, FAM114A2, FAM117A, FAM117B, FAM120A, FAM120A2P, FAM120AOS, FAM120B, FAM120C, FAM124A, FAM124B, FAM131A, FAM131B, FAM131C, FAM133A, FAM133B, FAM135A,
FAM138E, FAM13A, FAM13B, FAM13C, FAM149A, FAM149B1, FAM151B, FAM156A, FAM161A, FAM161B, FAM162A, FAM163B, FAM167A, FAM167B, FAM168A, FAM168B, FAM169A, FAM169BP, FAM170B, FAM171A1, FAM171A2, FAM171B, FAM174A, FAM177A1, FAM177B,
FAM181B, FAM184A, FAM184B, FAM185A, FAM193A, FAM193B, FAM199X, FAM201A, FAM204A, FAM20A, FAM20B, FAM20C, FAM215A, FAM216A, FAM217B, FAM218A, FAM219A, FAM219B, FAM220A, FAM221A, FAM221B, FAM222A, FAM222B, FAM227B, FAM229B,
FAM234A, FAM234B, FAM241A, FAM241B, FAM24A, FAM24B, FAM24B-CUZD1, FAM32A, FAM3A, FAM3B, FAM3C, FAM41C, FAM43A, FAM43B, FAM47E, FAM47E-STBD1, FAM50A, FAM50B, FAM53A, FAM53B, FAM53C, FAM76A, FAM76B, FAM78B, FAM81A,
FAM81B, FAM86B2, FAM86C1P, FAM86C2P, FAM86DP, FAM86EP, FAM86FP, FAM86HP, FAM89A, FAM89B, FAM8A1, FAM90A1, FAM91A1, FAM9B, FAM9C, FAN1, FANCA, FANCB, FANCC, FANCD2, FANCD2OS, FANCE, FANCF, FANCG, FANCI,
FANCL, FANCM, FANK1, FAR1, FAR2, FARP1, FARP2, FARS2, FARSA, FARSB, FAS, FAS-AS1, FASN, FASTK, FASTKD1, FASTKD2, FASTKD3, FASTKD5, FAT1, FAT4, FAU, FAXC, FAXDC2, FBF1, FBH1,
FBL, FBLIM1, FBLL1, FBLN1, FBLN2, FBLN7, FBN1, FBN2, FBN3, FBP1, FBRSL1, FBXL12, FBXL13, FBXL14, FBXL15, FBXL16, FBXL17, FBXL18, FBXL19, FBXL19-AS1, FBXL2, FBXL20, FBXL22, FBXL3, FBXL4,
FBXL5, FBXL6, FBXL7, FBXL8, FBXL9P, FBXO10, FBXO11, FBXO15, FBXO16, FBXO17, FBXO2, FBXO21, FBXO22, FBXO24, FBXO25, FBXO27, FBXO28, FBXO3, FBXO30, FBXO31, FBXO32, FBXO33, FBXO34, FBXO36, FBXO38,
FBXO4, FBXO40, FBXO41, FBXO42, FBXO44, FBXO45, FBXO46, FBXO48, FBXO5, FBXO6, FBXO7, FBXO8, FBXO9, FBXW11, FBXW2, FBXW4, FBXW5, FBXW7, FBXW8, FBXW9, FCAMR, FCER1A, FCF1, FCGR2A, FCGRT,
FCHO1, FCHO2, FCHSD1, FCHSD2, FCN2, FCRL6, FCRLB, FCSK, FDFT1, FDPS, FDX1, FDX2, FDXACB1, FDXR, FECH, FEM1A, FEM1B, FEM1C, FEN1, FER, FER1L5, FER1L6-AS1, FERD3L, FERMT1, FERMT2,
FERMT3, FERRY3, FES, FETUB, FEZ1, FEZ2, FEZF1, FEZF2, FFAR2, FFAR3, FGD1, FGD2, FGD4, FGD5, FGD6, FGF10, FGF11, FGF12, FGF13, FGF14, FGF14-IT1, FGF18, FGF19, FGF2, FGF20,
FGF21, FGF22, FGF5, FGF6, FGF7, FGF8, FGF9, FGFBP2, FGFBP3, FGFR1, FGFR1OP2, FGFR2, FGFR3, FGFR4, FGFRL1, FGGY, FGR, FH, FHAD1, FHIP1A, FHIP1B, FHIP2A, FHIP2B, FHIT, FHL1,
FHL2, FHL3, FHL5, FHOD1, FHOD3, FIBCD1, FIBP, FICD, FIG4, FIGLA, FIGN, FIGNL1, FIGNL2, FIMP1, FIP1L1, FIRRM, FIS1, FITM1, FITM2, FIZ1, FJX1, FKBP10, FKBP11, FKBP14, FKBP15,
FKBP1A, FKBP1A-SDCBP2, FKBP1B, FKBP2, FKBP3, FKBP4, FKBP5, FKBP7, FKBP8, FKBP9, FKBPL, FKRP, FKSG29, FKTN, FLAD1, FLCN, FLI1, FLII, FLJ13224, FLJ16779, FLJ21408, FLJ22184, FLJ23867, FLJ25758, FLJ30679,
FLJ33534, FLJ36000, FLJ36777, FLJ37035, FLJ37201, FLJ41941, FLJ42351, FLJ44511, FLJ45079, FLNA, FLNB, FLNC, FLOT2, FLRT1, FLRT2, FLT1, FLT3, FLT3LG, FLVCR1, FLVCR1-DT, FLVCR2, FLYWCH1, FLYWCH2, FMC1, FMN2,
FMNL1, FMNL2, FMNL3, FMO4, FMO5, FMOD, FMR1, FMR1-AS1, FN1, FN3K, FN3KRP, FNBP1, FNBP1L, FNBP4, FNDC1, FNDC11, FNDC3A, FNDC3B, FNDC4, FNDC8, FNIP1, FNIP2, FNTA, FNTB, FOLR1,
FOLR2, FOS, FOSB, FOSL1, FOSL2, FOXA1, FOXA3, FOXB1, FOXB2, FOXC1, FOXD1, FOXD2, FOXD3, FOXE3, FOXF2, FOXG1, FOXH1, FOXI2, FOXI3, FOXJ1, FOXJ2, FOXJ3, FOXK1, FOXK2, FOXL1,
FOXL2, FOXL2NB, FOXM1, FOXN2, FOXN3, FOXN4, FOXO1, FOXO3, FOXO4, FOXP1, FOXP2, FOXP4, FOXQ1, FOXRED1, FOXRED2, FOXS1, FPGS, FPGT, FPGT-TNNI3K, FPR2, FPR3, FRA10AC1, FRAS1, FRAT1, FRAT2,
FREM1, FREM2, FREM3, FREY1, FRG1, FRG1BP, FRG2C, FRMD1, FRMD3, FRMD4A, FRMD5, FRMD6, FRMD6-AS1, FRMD8, FRMPD1, FRMPD4, FRRS1, FRRS1L, FRS2, FRS3, FRY, FRYL, FRZB, FSAF1, FSBP,
FSCN3, FSD1L, FSD2, FSIP1, FSIP2, FST, FSTL1, FSTL4, FSTL5, FTCD, FTCDNL1, FTH1, FTL, FTO, FTSJ1, FTSJ3, FTX, FUBP1, FUBP3, FUCA1, FUCA2, FUNDC1, FUNDC2, FUOM, FUS,
FUT1, FUT2, FUT3, FUT4, FUT7, FUT8, FUT9, FUZ, FXN, FXR1, FXR2, FXYD3, FXYD4, FXYD5, FXYD6, FXYD6-FXYD2, FXYD7, FYCO1, FYN, FYTTD1, FZD1, FZD10, FZD2, FZD3, FZD4,
FZD5, FZD7, FZD8, FZD9, FZR1, G0S2, G2E3, G3BP1, G3BP2, G6PC2, G6PC3, G6PD, GAA, GAB1, GAB2, GAB3, GABARAP, GABARAPL1, GABARAPL2, GABARAPL3, GABBR2, GABPA, GABPB1, GABPB1-IT1, GABPB2,
GABRA1, GABRA2, GABRA3, GABRA4, GABRA5, GABRB1, GABRB2, GABRB3, GABRD, GABRE, GABRG1, GABRG2, GABRG3, GABRQ, GAD1, GAD2, GADD45A, GADD45B, GADD45G, GADD45GIP1, GAK, GAL, GAL3ST1, GAL3ST3, GAL3ST4,
GALC, GALE, GALK1, GALK2, GALM, GALNS, GALNT1, GALNT10, GALNT11, GALNT12, GALNT13, GALNT14, GALNT16, GALNT18, GALNT2, GALNT3, GALNT4, GALNT5, GALNT6, GALNT7, GALNT9, GALNTL5, GALNTL6, GALR2, GALR3,
GALT, GAMT, GAN, GANAB, GANC, GAP43, GAPDH, GAPVD1, GAR1, GAREM1, GAREM2, GARIN2, GARIN4, GARIN5A, GARNL3, GARRE1, GARS1, GART, GAS1, GAS2L1, GAS2L3, GAS5, GAS6, GAS7, GASK1A,
GATA1, GATA5, GATA6, GATAD1, GATAD2A, GATAD2B, GATB, GATC, GATD1, GATD3, GATM, GBA1, GBA1LP, GBA2, GBE1, GBF1, GBGT1, GBP2, GBX2, GC, GCA, GCAT, GCC1, GCC2, GCDH,
GCFC2, GCH1, GCHFR, GCKR, GCLC, GCLM, GCM2, GCN1, GCOM1, GCSH, GDA, GDAP1, GDAP1L1, GDAP2, GDE1, GDF1, GDF11, GDF15, GDF6, GDF7, GDF9, GDI1, GDI2, GDPD1, GDPD2,
GDPD3, GDPD5, GDPGP1, GEM, GEMIN2, GEMIN4, GEMIN5, GEMIN6, GEMIN7, GEMIN8, GEMIN8P4, GEN1, GET3, GET4, GFER, GFI1, GFI1B, GFM1, GFM2, GFOD1, GFOD2, GFPT1, GFPT2, GFRA1, GFRA2,
GFRA3, GGA1, GGA2, GGA3, GGACT, GGCT, GGCX, GGH, GGN, GGNBP2, GGPS1, GGT5, GGT7, GGTA1P, GH1, GH2, GHDC, GHITM, GHR, GHRH, GHRL, GHSR, GID4, GID8, GIGYF2,
GIMAP2, GIMAP5, GIMAP6, GIMAP8, GIN1, GINM1, GINS1, GINS2, GINS3, GINS4, GIP, GIPC1, GIPR, GIT1, GIT2, GJA1, GJA10, GJA3, GJB2, GJB3, GJB5, GJC1, GJC3, GJD2, GJD3,
GJD4, GK, GK5, GKAP1, GKN2, GLA, GLB1, GLB1L, GLB1L2, GLB1L3, GLCCI1, GLCE, GLDC, GLE1, GLG1, GLI1, GLI3, GLI4, GLIPR1, GLIPR1L1, GLIPR2, GLIS1, GLIS3, GLMN, GLMP,
GLO1, GLOD4, GLOD5, GLP1R, GLP2R, GLRA1, GLRA2, GLRA3, GLRA4, GLRB, GLRX, GLRX2, GLRX3, GLRX5, GLS, GLS2, GLT8D1, GLT8D2, GLTP, GLTPD2, GLUD1, GLUL, GLYAT, GLYATL1, GLYATL3,
GLYCAM1, GLYCTK, GLYR1, GM2A, GMCL1, GMDS, GMEB1, GMEB2, GMFB, GMIP, GMNC, GMNN, GMPPA, GMPPB, GMPR, GMPR2, GMPS, GNA11, GNA12, GNA13, GNA14, GNAI1, GNAI2, GNAI3, GNAL,
GNAO1, GNAO1-AS1, GNAQ, GNAS, GNAS-AS1, GNAT2, GNB1, GNB1L, GNB2, GNB4, GNB5, GNE, GNG10, GNG12, GNG13, GNG2, GNG3, GNG4, GNG5, GNG7, GNG8, GNGT1, GNL2, GNL3, GNL3L,
GNMT, GNPAT, GNPDA1, GNPDA2, GNPNAT1, GNPTAB, GNPTG, GNRH2, GNRHR, GNRHR2, GNS, GOLGA1, GOLGA2, GOLGA3, GOLGA4, GOLGA5, GOLGA7, GOLGA7B, GOLGA8A, GOLGA8B, GOLGB1, GOLIM4, GOLM1, GOLM2, GOLPH3,
GOLPH3L, GOLT1A, GOLT1B, GON4L, GON7, GOPC, GORAB, GORASP1, GORASP2, GOSR1, GOSR2, GOT1, GOT1L1, GOT2, GP1BB, GP6, GPAA1, GPALPP1, GPAM, GPAT3, GPAT4, GPATCH1, GPATCH11, GPATCH2, GPATCH2L,
GPATCH3, GPATCH4, GPATCH8, GPBAR1, GPBP1, GPBP1L1, GPC1, GPC2, GPC3, GPC4, GPC5, GPC6, GPCPD1, GPD1, GPD1L, GPD2, GPHA2, GPHN, GPHRA, GPHRB, GPI, GPIHBP1, GPKOW, GPLD1, GPM6A,
GPM6B, GPN1, GPN2, GPN3, GPR101, GPR107, GPR108, GPR119, GPR12, GPR135, GPR137, GPR137B, GPR137C, GPR139, GPR142, GPR148, GPR149, GPR150, GPR151, GPR153, GPR155, GPR158, GPR160, GPR161, GPR162,
GPR173, GPR176, GPR180, GPR183, GPR19, GPR22, GPR25, GPR27, GPR3, GPR37, GPR37L1, GPR39, GPR50, GPR52, GPR6, GPR61, GPR62, GPR63, GPR68, GPR75, GPR75-ASB3, GPR78, GPR85, GPRASP1, GPRASP2,
GPRASP3, GPRC5A, GPRC5B, GPRC5C, GPRC5D, GPRIN1, GPRIN2, GPS1, GPS2, GPSM1, GPSM2, GPT, GPT2, GPX1, GPX3, GPX4, GPX5, GPX6, GPX7, GPX8, GRAMD1A, GRAMD1C, GRAMD2A, GRB10, GRB14,
GRB2, GRB7, GREB1L, GREM1, GREM2, GRHL1, GRHL2, GRHL3, GRHPR, GRIA1, GRIA2, GRIA3, GRIA4, GRID1, GRID2, GRIK1, GRIK1-AS2, GRIK2, GRIK3, GRIK4, GRIK5, GRIN1, GRIN2A, GRIN2B, GRIN2C,
GRIN2D, GRIN3A, GRIN3B, GRINA, GRIP1, GRIPAP1, GRK2, GRK3, GRK4, GRK5, GRK6, GRM1, GRM2, GRM3, GRM4, GRM5, GRM7, GRM8, GRN, GRP, GRPEL1, GRPEL2, GRSF1, GRTP1, GRWD1,
GRXCR2, GSC, GSDMA, GSDMD, GSDME, GSE1, GSK3A, GSK3B, GSKIP, GSN, GSPT1, GSPT2, GSR, GSS, GSTA4, GSTCD, GSTK1, GSTM1, GSTM2, GSTM3, GSTM4, GSTO1, GSTO2, GSTP1, GSTT1,
GSTTP2, GSTZ1, GSX1, GSX2, GTF2A1, GTF2A2, GTF2B, GTF2E1, GTF2E2, GTF2F1, GTF2F2, GTF2H1, GTF2H2C, GTF2H2C_2, GTF2H3, GTF2H5, GTF2I, GTF2IRD1, GTF3A, GTF3C1, GTF3C2, GTF3C3, GTF3C4, GTF3C5, GTF3C6,
GTPBP1, GTPBP10, GTPBP2, GTPBP3, GTPBP4, GTPBP8, GTSE1, GTSE1-DT, GTSF1, GUCA1A, GUCA1C, GUCA2A, GUCD1, GUCY1A1, GUCY1A2, GUCY1B1, GUCY1B2, GUCY2C, GUCY2EP, GUF1, GUK1, GULP1, GUSB, GUSBP1, GUSBP11,
GUSBP2, GUSBP4, GUSBP5, GVINP1, GXYLT1, GXYLT2, GYG1, GYG2, GYG2P1, GYPA, GYPC, GYPE, GYS1, GZF1, GZMB, GZMH, H1-0, H1-1, H1-10, H1-10-AS1, H1-2, H1-3, H1-4, H1-5, H1-6,
H1-9P, H19, H2AC1, H2AC11, H2AC12, H2AC13, H2AC14, H2AC15, H2AC16, H2AC17, H2AC18, H2AC19, H2AC20, H2AC21, H2AC25, H2AC2P, H2AC4, H2AC6, H2AC7, H2AC8, H2AJ, H2AX, H2AZ1, H2AZ2, H2BC1,
H2BC10, H2BC11, H2BC12, H2BC13, H2BC14, H2BC15, H2BC17, H2BC18, H2BC20P, H2BC21, H2BC26, H2BC3, H2BC4, H2BC5, H2BC6, H2BC7, H2BC8, H2BC9, H2BW2, H3-3A, H3-3B, H3-4, H3C1, H3C10, H3C11,
H3C12, H3C2, H3C4, H3C6, H3C7, H3C8, H3P6, H4C1, H4C11, H4C12, H4C13, H4C16, H4C2, H4C3, H4C4, H4C5, H4C6, H4C7, H4C8, H4C9, H6PD, HAAO, HABP4, HACD1, HACD2,
HACD3, HACD4, HACE1, HACL1, HACL2, HADH, HADHA, HADHB, HAGH, HAGHL, HAL, HAMP, HAND1, HAND2, HAND2-AS1, HAO2, HAP1, HAPLN1, HAPLN2, HAPLN3, HAPLN4, HAPSTR1, HAR1A, HAR1B, HARBI1,
HARS1, HARS2, HAS2, HAS2-AS1, HAS3, HASPIN, HAT1, HAUS1, HAUS2, HAUS3, HAUS4, HAUS5, HAUS6, HAUS7, HAUS8, HAVCR2, HAX1, HBA1, HBA2, HBBP1, HBD, HBEGF, HBG1, HBG2, HBM,
HBP1, HBQ1, HBS1L, HBZ, HCAR1, HCCS, HCFC1, HCFC1R1, HCFC2, HCG11, HCG18, HCG25, HCG26, HCG4, HCK, HCLS1, HCN1, HCN2, HCN3, HCN4, HCRT, HCRTR1, HCRTR2, HCST, HDAC1,
HDAC10, HDAC11, HDAC2, HDAC3, HDAC4, HDAC5, HDAC6, HDAC7, HDAC8, HDAC9, HDC, HDDC2, HDDC3, HDGF, HDGFL2, HDGFL3, HDHD2, HDHD3, HDHD5, HDHD5-AS1, HDIP1, HDLBP, HEATR1, HEATR3, HEATR5A,
HEATR5B, HEATR6, HEBP1, HEBP2, HECA, HECTD1, HECTD2, HECTD3, HECTD4, HECW1, HELB, HELLS, HELQ, HELT, HELZ, HELZ2, HEMGN, HEMK1, HEMK2, HEPACAM2, HEPH, HERC1, HERC3, HERC4, HERC5,
HERPUD1, HERPUD2, HES1, HES2, HES3, HES4, HES5, HES6, HES7, HESX1, HEXA, HEXA-AS1, HEXB, HEXD, HEXIM1, HEXIM2, HEY1, HEY2, HEYL, HFE, HFM1, HGS, HGSNAT, HHAT, HHATL,
HHEX, HHIP, HHLA1, HHLA2, HIBADH, HIBCH, HIC1, HIC2, HID1, HIF1A, HIF1A-AS2, HIF1AN, HIF3A, HIGD1A, HIGD1B, HIGD2A, HIGD2B, HIKESHI, HILPDA, HINFP, HINT1, HINT2, HINT3, HIP1, HIP1R,
HIPK1, HIPK2, HIPK3, HIRA, HIRIP3, HIVEP1, HIVEP2, HIVEP3, HJURP, HJV, HK2, HK3, HKDC1, HLA-E, HLCS, HLF, HLTF, HM13, HMBOX1, HMBS, HMCES, HMCN1, HMG20A, HMG20B, HMGA1

Set: SAP30
Sin3A-associated protein, 30kDa. Histone acetylation plays a key role in the regulation of eukaryotic gene expression. Histone acetylation and deacetylation are catalyzed by multisubunit complexes. The protein encoded by this gene is a component of the histone deacetylase complex, which includes SIN3, SAP18, HDAC1, HDAC2, RbAp46, RbAp48, and other polypeptides. This complex is active in deacetylating core histone octamers, but inactive in deacetylating nucleosomal histones. A pseudogene of this gene is located on chromosome 3. [provided by RefSeq, Jul 2008] (NCBI Entrez Gene Database, 8819)
Link: http://www.ncbi.nlm.nih.gov/gene/8819
